Organism: Homo sapiens
Source: Harmonizome dataset Klijn et al., Nat. Biotechnol., 2015 Cell Line Gene Expression Profiles
Set type: cell line
Association: gene-cell line associations by differential expression of gene across cell lines
Measurement: gene expression by RNA-seq

High expression (824):
TBC1D19, SAMD4A, SSH1, PTPN11, HMG20B, PRAG1, LOC100507131, SELENON, SEMA4F, DYDC2, RPLP0P2, PKD2, RASSF3, TBCEL, NFATC2, PLCG1, PITPNM2, COL27A1, GAS2L3, PLBD2, DSTYK, SPRED1, MYH10, FHOD1, TSHZ1,
PMP22, TCTN2, PTGR3, LAMP2, CHM, CTSB, MTCL2, DRC3, GOLGA7B, ABHD2, FRG1BP, ACP5, MYO5A, GNS, TOM1L2, SPARCL1, ZNF827, TRPV2, FAM89A, OSBPL8, PHLDA1, CHST11, STAT2, SLC1A4, SECISBP2L,
PABPC1L, GMFB, WASHC4, ARHGEF11, TEKTIP1, RAI1, SLC27A1, SLC4A3, DNAH6, TPP1, C1orf216, GAL3ST4, STIMATE, ETV5, ANKRD52, MICOS10-NBL1, NBL1, NUDT4, VPS13D, ARSB, ZC3H4, EPS8, MIR1182, CYTH3, TTC19,
CTSA, NPHP3, KLHL28, CTSK, INKA2, MFSD12, SUSD5, HK2, ASXL1, CNIH3, FLCN, SLC25A34, SRGAP2, ZC3H13, TANC1, MTMR9, SLC7A8, GARRE1, NEIL2, TMEM140, G3BP1, GPM6B, ATOX1, YY2, STK36,
ABR, PIGA, PITPNA, ELMO2, MCC, VPS37A, LINC00987, LOC100134091, ANGPT2, SESN3, FHDC1, SH2B3, KCTD7, PILRB, BCL2L2, SLC9A5, ZNF106, DUSP4, CFAP410, SRGAP2B, LINC00310, GPAT4, CERT1, SDC3, ANKS1A,
SLC23A2, CYP2U1, SLC26A6, KANK1, BACE2, KIFAP3, OAF, ENDOD1, POFUT1, KLF9, ARMC9, ANKRD28, AP1S2, SPARC, STYX, RNF31, ZC3H7A, MBTPS2, WDR91, CD276, SLC25A30, LHFPL2, TRPC4AP, SPSB1, BMPR2,
FRMD6, GPNMB, CPQ, CA5B, PSEN2, ATRX, PPP1R12B, IL17D, IFFO1, BTBD19, TNFRSF14, KREMEN1, USP53, FMN1, IL16, APOLD1, GARNL3, STIMATE-MUSTN1, KIAA1549L, PNPLA3, RALGAPB, PLXNB3, ARFGEF2, KIF17, LYST,
ATP6V1B2, TOGARAM1, AKAP6, SETD4, RARB, SARAF, RENBP, ULK2, ADH5, ANKFY1, TFAP2E, SNRPB2, VASH1, HEXA, LRRFIP2, ZNF812P, MLEC, PIKFYVE, BBS5, ADAM19, TAOK1, HEXA-AS1, IRGQ, HELZ2, RAPGEF4,
UBL3, OSBPL1A, PIP5K1C, UNC119B, HTR2B, PPP2CB, PKNOX1, LOC653739, TFAP2C, NCOA6, MAP3K6, SHC4, ACCS, TBC1D20, AP3M2, TNKS, KIF3B, LACC1, SNTB1, GNPTAB, MIMS1, WWTR1, MECP2, ZMYND8, IFI6,
FKBP1A, STAT6, MC1R, GMPR, EEA1, NORAD, LIPA, FAH, SMG6, NR2C2, MDM2, LONRF1, SLC35E3, METTL9, RCAN1, ZFYVE26, EVI5, STX2, LOC100506990, MIA-RAB4B, MAGED2, DHX33, SLC24A5, FARP2, SLC16A6,
TRIM35, FAM86B3P, RAB11FIP2, APP, SYNJ1, MOSPD2, GLUD2, LOXL3, TDRD3, OSTM1, ESYT1, ITPKB, INPP4B, PEAK1, POLG, NFAT5, HERC2, CD4, LPIN3, KIF3A, MBP, CALD1, POGLUT3, PIPOX, SMCR8,
PRMT2, GID4, ATRN, VAMP5, SCARB1, MMD, FHAD1, SLC35B4, CROCCP3, MYO9A, TP53INP2, ASAH1, KIF13B, PLOD3, TCFL5, DNAH10, ZNF704, CEP250, NPHP3-AS1, NCK2, MX1, TMCC2, PLXNA1, TTC21A, CIT,
SGK1, CLN8, CLCN4, PRR5, CBLB, MON2, PRNP, ARHGAP5, HELZ, DPH3P1, RTF2, TARS3, MLANA, OS9, RPN2, FAM13B, MAGI2, TM9SF4, PIF1, ARMCX3, FAM20A, TMPRSS5, NT5DC3, PLTP, UBAP1L,
DLGAP4, KIF23, ZNF449, ACSL1, PEA15, PTGFRN, FCMR, INE2, PPP2R3C, ACVR1, SON, ZNFX1, DPY19L3, FRMD5, ITIH4, LOC100133039, CYB561A3, ECM1, ATP9A, MLXIP, RETSAT, MID1, MMP14, GORASP1, AKT1,
GRIP1, ABCB6, CYP1A1, TBC1D2B, DONSON, MGAT5, CSPG4, SNORA71B, NSG1, ATP13A2, MAGT1, SYTL2, DIP2A, BST1, UBE3B, CLASP1, PRKACB, NRCAM, MED14, ZC3HAV1L, PARD6G, CASS4, TMEM201, PTCH1, PTPN9,
ARPIN, FLACC1, GRIK1, KAT2B, TMEM164, CHN2, NAV2, PIN4P1, GOLGA3, RAB38, SIPA1L2, PIP4K2A, RCN2, BAZ1A, DNAH2, RNF125, PTPRA, MAVS, SLC19A2, E2F7, RHOQ, SNORA59A, HCN2, WDR81, PREX1,
MAPKBP1, C22orf23, UNC45A, CTSF, AGPAT5, C11orf24, NDEL1, SNRK, TTC23, ITGA1, ITGA9, MITF, SLC5A4, GGT7, PARVA, USP48, ATPAF2, HOXB7, SLC5A3, TMEM220, TBC1D4, EXTL2, LEPROTL1, ARMCX3-AS1, ST3GAL4,
DNAPTP3, WDFY3, LOC728715, DYRK2, SLC2A12, MAN2B1, DOCK4, EOGT, ATM, OAS2, SASH1, SPRY4, TAOK3, THBS2, FZD7, CYREN, FANCB, RIC8B, NPHP3-ACAD11, RAB2B, SDCBP, CCDC136, CRTAP, SRP54, SNX21,
CNIH1, NISCH, URB1, RP2, TP53I13, RNF144A, KRR1, PLEKHM2, POLK, CCSAP, EBF4, RBMXL1, PTTG1IP, ENTPD4, RBM23, MAST2, SERPINE2, PTPRS, CABLES1, CLCN6, PMEL, RBL1, GNB3, ZNF438, HMBOX1,
LOC100507346, SNED1, XYLB, CC2D1B, ZDHHC17, RALY, CHFR, IFI27, COL9A3, CTSD, CDK6, CARD8, CAPN3, STXBP1, ZFX, SNX9, SNX10, GARIN1A, DENND5A, MIR1825, TCTN1, CHSY1, IFI16, RND3, DDX55,
TECTA, HEMK1, MICAL3, IRS2, DNAJC13, LPP, VPS16, CHD6, SLC25A43, BRMS1L, ADGRG2, HOOK3, ZSWIM8, MBD6, MIMS2, FAM86DP, SEC22C, CD109, SMIM3, TBC1D16, RBM39, AMMECR1L, ACSBG1, NKD1, UBXN8,
IGSF8, FASTK, DLX1, TRAF5, BAMBI, SLC9A8, DLEU2L, BIN3, SLC13A4, UBA7, TNFSF12, SLC67A1, RERE, DIP2C, TACR2, RILPL1, CGRRF1, CALU, ZKSCAN1, SPATA13, B4GALT6, ULK3, ANXA5, KDSR, WIPI1,
CORO1C, GPR155, FAM167B, TMTC2, MBNL2, FRMD4B, IKBIP, NHSL1-AS1, ZNF234, TECPR1, CASP7, RBM6, SNX6, APOO, HYCC1, AMIGO3, PLAT, ATXN2, TRIB2, ITM2C, CRTC3, ARSG, ATP1B3, MIR3911, OPN1SW,
PPP1R12A, SACK1D, SORBS1, GUSBP11, AHR, G2E3, TOP1, EGF, ATP1A1-AS1, PLEKHF1, GPR161, HABP4, ACOT7, PHF19, ZNF783, LOC646778, PIR, PHTF1, TANGO2, SLC35A5, FLJ42351, VEGFB, FCHSD1, GPR137B, ARR3,
PIR-FIGF, STX7, FOXRED2, ASPNAT, NHSL1, KIAA1614, MIR635, CREB3L2, STK10, RASSF8, CPS1, ZBTB47, HERC2P10, KIRREL1, MAN2C1, NGFR, SGSM2, SH3PXD2B, CROCC, NATD1, ACTR8, MAPK1, HPS4, HERC2P2, HECTD1,
KLHL41, CILK1, HECTD3, CDKN3, C21orf91, GPR180, TIMP2, LOC642236, MPHOSPH9, CDK5R1, DIRAS1, HEATR5A, WIPF1, PDGFA, SPATA20, CDK17, TMEM263, LINC02693, KLC1, FAM177A1, CFL2, TRPM4, FDFT1, WLS, MIR1914,
KCTD15, ILK, RGL4, ZNF343, LRP2BP, ACACB, IRF9, MPRIP, FHIP2B, ATP1A1, CBR1, DMWD, HEY1, MIR647, LGALS3BP, NR4A2, HAPLN3, INE1, GABBR1, SPTBN5, SCARB2, AIFM1, PRKAR1A, SHROOM2, MROH8,
CCNT2, TCP11L1, ZFYVE21, ROBO1, CNN3, LMF2, PPTC7, STARD9, PROS1, PIGT, FKBP1A-SDCBP2, PTPN23, SLC25A14, BEST1, MTERF2, PDZD4, SETDB2, KAZN, CGGBP1, LRP1, CD101, FAM43A, GALNT11, C2CD2, ZCCHC24,
TMEM240, MAP4, SLC43A3, KCTD10, CD81, ZFYVE16, SLC23A3, CLCN7, C20orf204, INPP5F, CTNNB1, SOAT1, DNAAF9, CDKL5, CCDC154, RAB6B, LRP8, RASA3, MTSS1, PRR4, LRGUK, IQGAP1, TM9SF1, KLF12, AKT3,
GNG12, FRMD8, ZNF335, IQSEC1, ABL2, GNAI1, GSS, MCM3AP, KATNAL1, GAD1, GPR153, HMG20A, DYNC2I1, XRCC3, RTRAF, MORC3, TMEM229B, DNAH1, ATP2A2, SMO, MTMR7, BMP2K, ERGIC3, MEGF8, ZNF333,
CCDC149, SLC22A1, KCNN3, PPP1R15A, KCNJ13, CHPF, SNX25, ANKRD17, B4GALT5, RAB4B, TMEM51-AS1, PKD1L1, GOLGA8B, RGS12, L3MBTL1, IFT81, ACSS2, MIPEPP3, MAP3K11, GIGYF1, CSNK1G1, GCNT7, SPTSSA, SS18L1, AGK,
IL17RA, EFNB3, DYNLRB1, SLC2A11, MOB1B, KRABD3, USP16, MATN1, TRAK2, ARNT2, STAB2, EIF2AK4, ARFGAP1, EEF1AKMT3, KLHL17, RDX, GULP1, HTRA2, BAIAP2L2, KIAA0930, C2orf72, LOC100289097, PLEKHH1, PRC1, MACIR,
CYP27A1, APC2, GSAP, ANKRD40, FEM1B, LRP4, NUBPL, METRN, HDAC4, PARP6, CD99, DIDO1, PRKCD, PAPPA, CABLES2, RCBTB2, NEURL2, AHRR, MX2, PAXBP1, BBS4, MYSM1, DNAJB6, NKAIN1

Low expression (753):
EZR, WTAP, ARLN, POLR1H, DPY30, MRPL18, ODC1, CHST7, PRDX1, ARPC5L, DNAJC7, RPL7A, GAL3ST3, ULBP3, EBPL, ARRDC1-AS1, LDLR, TCP1, TDP2, PYM1, CD14, MAN1B1-DT, CHRAC1, TBX21, H2AC17,
BCAS4, PSMB3, LOC100506083, H3-5, LOC100288798, C9orf152, TRIM52-AS1, ZSCAN12P1, OARD1, TUBGCP2, B3GALT4, MRRF, EIPR1, ISOC1, RPS10, PPP1R27, BLOC1S1, MRPL33, RPL8, ATF1, ASB3, RNF166, VIL1, BLOC1S1-RDH5, IPPK,
COX7A2L, PCED1B, PPWD1, PTRHD1, MRPL14, HDGF, RASA4CP, PARL, BNIP1, GPR75-ASB3, EIF4B, TMEM203, BABAM2-AS1, SGF29, RPS27A, ABT1, RN7SL1, RPL9, TFAM, ZNF92, RAD50, MRPL22, ST6GALNAC4, TARS1, DNPH1,
RPS14, TMEM14B, RNF138P1, CENPH, EIF2B2, SNX31, ACP1, SURF2, CTBP1-DT, SMIM20, AGBL5, POLR2C, GCGR, RSPRY1, PCBP2, VPS25, UBE2K, PHKB, BRIX1, CWC27, TXNL4B, HNRNPC, WDR70, DDX28, EXOSC1,
MRPS27, SNORA7A, IKZF5, BICRAL, HCG25, SLC11A1, LYRM1, RPP21, LSM6, MAPKAP1, SLIRP-OT1, JAK3, KLC4, LINC00938, LOC100049716, CDC26, RPS7, ALKBH1, DUS2, UBE2D2, BLOC1S5, SNW1, PHF20L1, GTF3C2-AS1, H3C10,
ERH, ERCC8, IKZF2, ZC2HC1C, SARNP, QRSL1, MTHFD1, FLVCR1-DT, RSPH3, MGC16275, SF3B6, RPS3A, ZNF16, SUMO2, UTP4, MED10, PNP, ABITRAM, CENPBD1P, CCNC, TNFRSF18, USP38, ATPSCKMT, RPL7L1, TRMT11,
TRIM39-RPP21, ANAPC15, CCDC88C, GTF3C2, TRIM54, MED6, SLC30A6, LOC391322, MRPS10, HP11026, HSP90AB3P, TBCC, CHAC2, ASB8, NSA2, WRNIP1, CCZ1, ASAH2B, TFEB, ADM, TMEM129, RPS2, CMIP, SNHG19, RPL27,
MICU1, TMEM18, ARRDC3, SLC4A1AP, RBKS, MNAT1, RAB10, NOP14-AS1, TBC1D22B, DDX19B, SNAI1, ATP5IF1, BSX, DPM2, PPM1G, ZCRB1, C8orf33, LTC4S, NOL10, OCIAD1, DNAJA2, LSM12, GPANK1, RPS15A, ZNHIT3,
MIF4GD, ERAL1, AQP3, RPS10-NUDT3, BABAM2, RNF39, MAP3K14-AS1, ANAPC10, MRPS18B, TMEM141, RPAP3, LRR1, PSMD3, H1-4, PITX1, UBAC1, EIF4EBP3, SNORD36A, SLC38A1, SIGIRR, GPN1, NAA35, ZNF830, MIR943, COLEC11,
EBAG9, NUDT7, LINC00957, SLC38A9, DOLPP1, TMEM143, PRIM2, STX17-AS1, ANP32B, PNLDC1, ADK, PXMP2, ZBTB25, PPP2CA, GIPR, RNF5, MSH2, CENPP, PPP4R3B, CHCHD1, PSME3, LSM2, SNRPC, PFDN5, EEF1E1-BLOC1S5,
OTULINL, DPH5, RBM27, TRIM72, TMEM208, BCCIP, TUBA4A, PPA1, MIR3198-2, WDR25, SEPSECS-DT, PABIR1, TESMIN, ZNF410, DNAAF2, SLC2A8, BAIAP3, TMCC1, TTC28-AS1, MT-TI, EEF1B2, COG8, GTF3C5, RPL24, SLC9A3-OT1,
LOC100630918, KLHDC2, LOC643387, LINC01431, RPL12, EPB41L4A-AS1, NUDT5, RPL37, ZNF839, SNORD36C, STXBP2, RAB26, MRFAP1L1, MIR4426, AARSD1, DYNLT1, RPL23, VDAC2, GALNT6, PAIP1, RPS18, MAF1, FLJ41757, NT5C1B-RDH14, GTF2IRD2P1,
ANAPC16, PSMB1, TATDN1, CLUHP3, H1-2, XPA, RFC1, REPS1, TMEM217, MTREX, USP10, MRPL11, MRPL58, BTF3, ABRAXAS2, PSMA3, LYRM4, PRDM12, PHPT1, SETD6, MED30, UBAP1, ILF2, RIOK1, YY1,
H2BC17, DDX50, PDE6B, ELP4, PAXX, MIR611, GPER1, ZEB1-AS1, SH2D2A, SMARCE1, BLOC1S4, AKTIP, RPL7, PFDN6, DEDD2, ORC3, MRPL10, DNAJC9, CLPTM1L, DDX23, CDKL3, CCT5, ZFAND2A, TAF9, UCHL3,
GPHRA, ZBTB2, CSNK2B, RBM22, LRTOMT, SNRPG, A4GALT, CKS1B, PMPCA, RPL13, LOC100505666, SFR1, RDH14, CCDC125, IDNK, NUDCD2, MRPL45, FAM120AOS, TMEM258, MIR600HG, SAYSD1, UQCC4, STOML2, BBLN, IFT20,
RPL35, RPL35A, PARGP1, SELENOM, NRARP, LOC93622, ZNF137P, ENSA, ZNF35, PRPF4, TIAL1, USP3, MIR1244-1, FARS2, CTBP1-AS, PSMC1, RMI1, ANXA7, RPL13AP5, ECI1, P4HTM, LOC100287042, CACUL1, NOB1, COX19,
KARS1, MACROH2A1, PUF60, C9orf85, SLC33A2, SCAMP1-AS1, CEP20, MIX23, EIF2A, SNHG5, ARF2P, PPP6C, HMGN4, CPSF3, MTO1, PIPSL, HBS1L, VSIR, MRPS9, STRBP, MPL, LINC00324, C17orf75, NDUFB6, KLHDC4,
MIR4263, AUH, TMEM183BP, UBE2E2, SELENOT, SNORA20, ACTRT3, ZBTB6, MIR3654, FAM151A, CSTF3, MCRS1, CDK7, CRHR1, ORC2, CEP72, DANCR, GLRX5, FBXL19-AS1, SET, RPL5, NUP210L, ATP6V1G2, THUMPD2, IK,
EXOSC3, SENP1, GEMIN2, NUDT2, RPS29, GMNN, GIN1, NDUFS6, DLST, TIMM23, PIM1, MEA1, SWI5, PDF, RPP25L, CTBP1, CCDC6, PGGT1B, DGKE, TTC27, SLC39A9, TOMM6, RAPGEF3, UBE2R2, NTMT1,
HSDL2-AS1, ZNF354A, DPH7, CCDC28A, ZNF573, SUB1, CINP, CCNY, TERF2, ZNF207, ZNF718, PSMA2, RDH10, JUNB, NAF1, CCDC183, GRB7, SRP72, SPATA32, ZNF165, CDT1, GHITM, ETF1, WBP11P1, EXOC3-AS1,
USP3-AS1, MAPK8, NSUN2, COMTD1, ACAP1, CDC42EP1, HAS3, SCAF11, SLC18A2, RAD1, H2AC11, CAMLG, SDHAP1, PTMA, RPP30, MYG1, UBE2MP1, GJD3, LTB, CTU2, SNORD58B, SLC7A5, RPA3, SEC61B, TMEM209,
TUBD1, BLOC1S2, UBE3D, RNASEH1-DT, MCM3, NELFA, HID1, TRAP1, COX16, TIMM9, STK16, GUCY2C, PPP2R5E, SGMS1, HSPA1L, PDCD2L, TTC7A, MIR3661, RPL17, PPIL1, AAAS, H3C2, FIG4, LOC100507316, NOA1,
PHF3, HSPA14, MRPL13, ZNF622, MIA2, EIF3J-DT, TADA2A, PEX3, NPC1L1, TXN, MTIF2, GOSR1, ULBP1, HDAC3, COPZ1, HINT2, UBE2V2, LIAS, MTHFD1L, EML4, PODXL, SLC48A1, SOD2, RNF208, RN7SL2,
AP3S1, RNF139, KRABD5, PAIP2, CLN3, SUMO1, H4C3, DMC1, FASTKD3, DHRS11, COMMD5, RAD17, ZBTB26, CAMK1D, MIR939, PPP4C, RPP38, MRPL36, METTL2A, PRR15L, RIDA, ZNF7, ZNF48, ARHGEF19, SF3B5,
SNORD68, SNORD15A, HNRNPK, SNHG8, CCDC183-AS1, PFDN1, TSTD3P, ALG14, SPOP, H4C5, GOLPH3, DPM3, FKBP5, LOC100507670, SNAPIN, H2BC12, LOC728752, TLCD1, LRSAM1, TOB2P1, EDF1, IGFALS, SNHG7, SH2D4A, EMC8,
RPH3AL, LINC01023, MT-TF, UPK2, DNAJC19, CDCA7L, CCND3, LOC100288846, SYNCRIP, MIR3655, SLC38A2, PAWR, SLIRP, RPL26L1, ACBD4, TM4SF19-DYNLT2B, MRPL2, TRIM26, SCARNA10, NFKBIL1, PER2, WDR89, MGARP, PIGW, COA1,
ORMDL2, C6orf136, CCDC127, NCBP2AS2, TBCA, SRPK1, SMU1, DHX8, MARCHF5, NLE1, H2BC15, FANCE, PARD6A, CAMK2A, MPP7, ISCA2, UTP15, BANF1, DHX57, CATSPER3, PPHLN1, ABCE1, FUT8-AS1, CSNK1A1, LINC01011,
TOMM5, FOXO6, SKA2, MIR632, CUTC, LOC100652758, DNAH11, CNOT8, PARP16, RPS12, SYNGR2, NOL11, OCIAD2, TAF12, USP49, RMND1, MIR4721, MRPL9, RFFL, PPP1CB, SMPDL3B, LOC729088, UBQLN1, IMMP1L, GLRX3,
ZNF511, CAMSAP3, INTS4, RAD51L3-RFFL, PPP4R3A, GEMIN7, VCPKMT, ARFIP2, EIF3H, DLG1-AS1, TMEM106C, RPS6, MRPS2, ZNG1B, PSME3IP1, METTL25B, NT5C, ZFAND1, NDRG4, SLBP, PSMD7, PPP4R1L, BUB3, SDF2, UFL1,
COXFA4L3, ACOT11, GAPVD1, DNAJC21, PPP2R2D, LOC100506499, KLB, RPS3, KLHDC9, PEX39, MED27, PET100, MAEA, PAK1IP1, DDX1, TRAM2-AS1, GOT2, RPL23A, LYPD3, RPL18A, SRSF5, PPP1R13L, LMTK3, NAA15, CAPN11,
SYNJ2BP-COX16, RPL10A, APTX

Gene list: COLO-783
